Compound: 4-methoxy-N-(1,3-thiazol-2-yl)benzamide
Species: Homo sapiens
Database: DSigDB
Evidence: ChEMBL activity

Targets (2):
- RAB9A (RAB9A, member RAS oncogene family): Potency 3162.3 nM
- NPC1 (NPC intracellular cholesterol transporter 1): Potency 2238.7 nM
